Organism: Homo sapiens
Source: Probes & Drugs

Targets (5):
- RORC (RAR related orphan receptor C): biochemical pActivity 4.95
- ATM (ATM serine/threonine kinase): biochemical pActivity 5.25
- FTL (ferritin light chain): biochemical pActivity 4.5
- MEN1 (menin 1): biochemical pActivity 5.0
- KMT2A (lysine methyltransferase 2A): biochemical pActivity 5.0

Compound: PD233444
